Organism: Homo sapiens
Source: Enrichr library Rummagene transcription factors
Set type: gene sets mined from supplementary tables of open-access papers
Resource: https://rummagene.com/

Genes (157):
ABCC4, ABHD2, ACSL3, ACTN1, ADAM7, ADAMTS1, ADRM1, AKAP12, AKT1, ALDH1A3, ANKH, APPBP2, APPL1, AR, ARID5B, AZGP1, B2M, B4GALT1, BMPR1B, BRCA1, CAMKK2, CARM1, CASP8, CCND1, CCND3,
CD200, CDC14B, CDC14C, CDK11A, CDK11B, CDK6, CDKN2A, CENPN, CMTM2, CTDSP1, CTDSP2, CTNNB1, DBI, DHCR24, DNAJB9, EAF2, ELK4, ELL2, ELOVL5, FADS1, FHL2, FKBP4, FKBP5, GLRA2, GNAI3,
GNMT, GPD1L, GSN, GSR, GUCY1A1, H1-0, HERC3, HIP1, HMGCR, HMGCS1, HNRNPA1, HNRNPA1L2, HNRNPA1L3, HOMER2, HPGD, HSD17B14, INPP4B, INSIG1, IQGAP2, ITGAV, KDM1A, KDM3A, KDM4C, KLK1, KRT19,
KRT8, LATS2, LIFR, LMAN1, MAF, MAK, MAN1A1, MAP7, MAPRE2, MED1, MED28, MERTK, MYL12A, MYL12B, NCOA2, NCOA4, NCOA6, NDRG1, NGLY1, NKX3-1, NNMT, NRIP1, PA2G4, PATZ1, PAWR,
PDLIM5, PELP1, PGM3, PIAS1, PIAS3, PIAS4, PIP4K2B, PLPP1, PMEPA1, PRDX1, PRKDC, PTGER4, PTK2B, PTPN21, RAB4A, RANBP9, RPS6KA3, RRP12, SAT1, SCD, SEC24D, SELENOP, SGK1, SLC26A2, SLC38A2,
SMS, SNURF, SORD, SPCS3, SPDEF, SRF, SRP19, STEAP4, STK39, SVIL, TCF4, TGFB1I1, TGIF1, TMEM50A, TMF1, TMPRSS2, TNFAIP8, TNK1, TPD52, TSC22D1, UAP1, UBA3, UBE2I, UBE2J1, UBE3A,
VAPA, VAV3, XRCC5, XRCC6, ZBTB10, ZMIZ1, ZNF318

Gene set: PMC5356583-oncotarget-07-68688-s005.csv--AR Signature Genes AR
Study: PMC5356583
